Curated Gene Ontology annotations of one organism
Evidence codes: IDA direct assay

extracellular region (cellular component, GO:0005576)
- B3A0N4 (Bacteriocin weissellin-A): located in, IDA PMID:21511463

defense response to Gram-positive bacterium (biological process, GO:0050830)
- B3A0N4: involved in, IDA PMID:21511463

Organism: Weissella paramesenteroides
